Cell type: Erythroid lineage cell, Spleen
Species: Homo sapiens
Database: CellMarker 2.0
Cell Ontology: CL:0000764
Papers: geneBasis: an iterative approach for unsupervised selection of targeted gene panels from scRNA-seq. Genome biology 2021 (PMID 34872616)
Tissue: Spleen
Condition: normal

Marker genes (10):
- SLC25A37 (solute carrier family 25 member 37): experiment (PMID 34872616)
- ALAS2 (5'-aminolevulinate synthase 2): experiment (PMID 34872616)
- HBD (hemoglobin subunit delta): experiment (PMID 34872616)
- SLC4A1 (solute carrier family 4 member 1 (Diego blood group)): experiment (PMID 34872616)
- HBA2 (hemoglobin subunit alpha 2): experiment (PMID 34872616)
- HBB (hemoglobin subunit beta): experiment (PMID 34872616)
- HBA1 (hemoglobin subunit alpha 1): experiment (PMID 34872616)
- CA1 (carbonic anhydrase 1): experiment (PMID 34872616)
- AHSP (alpha hemoglobin stabilizing protein): experiment (PMID 34872616)
- HBM (hemoglobin subunit mu): experiment (PMID 34872616)
